'de novo' NAD+ biosynthetic process from L-tryptophan
Candida albicans SC5314, Gene Ontology annotations

The chemical reactions and pathways resulting in the formation of nicotinamide adenine dinucleotide (NAD+), beginning with the catabolism of L-tryptophan into the precursor quinolinate. NAD+ is a coenzyme that interconverts with its reduced form, NADH, in many redox and catabolic reactions.

Identifier: GO:0034354
Synonyms: 'de novo' NAD biosynthetic process from L-tryptophan
Parent terms: is a aromatic amino acid metabolic process; is a NAD+ biosynthetic process; is a indole-containing compound metabolic process; is a proteinogenic amino acid metabolic process
Aspect: biological process
Evidence codes: IBA biological aspect of ancestor; ISA sequence alignment

Genes annotated directly (6):
- BNA31: acts upstream of or within, ISA PMID:17425674
- BNA4 (kynurenine 3-monooxygenase): acts upstream of or within, ISA PMID:17425674
- CAALFM_C107840WA (nicotinate-nucleotide diphosphorylase (carboxylating)): acts upstream of or within, ISA PMID:17425674
- CAALFM_C108490WA (kynureninase): acts upstream of or within, ISA PMID:17425674
- CAALFM_C500800CA (dioxygenase): acts upstream of or within, ISA PMID:17425674 | involved in, IBA
- CAALFM_CR05440WA (3-hydroxyanthranilate 3,4-dioxygenase): acts upstream of or within, ISA PMID:17425674 | involved in, IBA
